coronary artery morphogenesis
Sus scrofa, Gene Ontology annotations

The process in which the anatomical structures of coronary arteries are generated and organized. Coronary arteries are blood vessels that transport blood to the heart muscle.

Identifier: GO:0060982
Parent terms: is a artery morphogenesis; is a coronary vasculature morphogenesis
Aspect: biological process
Evidence codes: IEA electronic annotation; ISS sequence or structural similarity

Genes annotated directly (4):
- LRP2 (LDL receptor related protein 2): involved in, IEA; ISS
- NOTCH1 (notch receptor 1): involved in, IEA
- NRP1 (neuropilin 1): involved in, IEA
- TGFBR1 (transforming growth factor beta receptor 1): involved in, IEA
